GO term: meiotic DNA double-strand break processing involved in reciprocal meiotic recombination
Species: Gallus gallus
Database: Gene Ontology annotations
Description: The cell cycle process in which the 5' to 3' exonucleolytic resection of the DNA at the site of the break to form a 3' single-strand DNA overhang occurs resulting in double strand break formation and repair through a double Holliday junction intermediate.
Identifier: GO:0010705
Parent terms: is a meiotic DNA double-strand break processing; part of reciprocal meiotic recombination
Aspect: biological process
Evidence codes: IBA biological aspect of ancestor

Genes annotated directly (1):
- NAIF1 (nuclear apoptosis inducing factor 1): involved in, IBA
